Parastagonospora nodorum SN15: curated Gene Ontology annotations
Source: UniProt-GOA
Evidence codes: EXP inferred from experiment; ISS sequence or structural similarity; TAS traceable author statement

15-cis-phytoene synthase activity (molecular function, GO:0046905)
- SNOG_00339 (Bifunctional lycopene cyclase/phytoene synthase): enables, ISS

ATP hydrolysis activity (molecular function, GO:0016887)
- INO80 (Chromatin-remodeling ATPase INO80): enables, ISS
- RRP3 (ATP-dependent rRNA helicase RRP3): enables, ISS
- SPB4 (ATP-dependent rRNA helicase SPB4): enables, ISS

DNA ligase (ATP) activity (molecular function, GO:0003910)
- LIG4 (DNA ligase 4): enables, ISS

GMP synthase (glutamine-hydrolyzing) activity (molecular function, GO:0003922)
- GUA1 (GMP synthase [glutamine-hydrolyzing]): enables, ISS

NADH dehydrogenase activity (molecular function, GO:0003954)
- CBR1 (NADH-cytochrome b5 reductase 1): enables, ISS

aminopeptidase activity (molecular function, GO:0004177)
- SNOG_12761 (Leucine aminopeptidase 2): enables, ISS

carbamoyl-phosphate synthase (glutamine-hydrolyzing) activity (molecular function, GO:0004088)
- CPA1 (Carbamoyl phosphate synthase arginine-specific small chain): enables, ISS

chitin binding (molecular function, GO:0008061)
- Tox1 (Cysteine rich necrotrophic effector Tox1): enables, TAS PMID:22241993

cytochrome-b5 reductase activity, acting on NAD(P)H (molecular function, GO:0004128)
- CBR1: enables, ISS

cytochrome-b5 reductase activity, acting on NADH (molecular function, GO:0090524)
- CBR1: enables, ISS

dol-P-Man:Man(5)GlcNAc(2)-PP-Dol alpha-1,3-mannosyltransferase activity (molecular function, GO:0052925)
- ALG3 (Dol-P-Man:Man(5)GlcNAc(2)-PP-Dol alpha-1,3-mannosyltransferase): enables, ISS

epoxide hydrolase activity (molecular function, GO:0004301)
- SNOG_12761: enables, ISS

glutaminase activity (molecular function, GO:0004359)
- CPA1: enables, ISS

iron-sulfur cluster binding (molecular function, GO:0051536)
- NAR1 (Cytosolic Fe-S cluster assembly factor NAR1): enables, ISS

lycopene beta cyclase activity (molecular function, GO:0045436)
- SNOG_00339: enables, ISS

mRNA dihydrouridine synthase activity (molecular function, GO:0106414)
- DUS3 (tRNA-dihydrouridine(47) synthase [NAD(P)(+)]): enables, ISS

molybdopterin synthase activity (molecular function, GO:0030366)
- cnxH (Molybdopterin synthase catalytic subunit): contributes to, ISS
- cnxG (Molybdopterin synthase sulfur carrier subunit): contributes to, ISS

pathogen-derived receptor ligand activity (molecular function, GO:0140295)
- Tox1: enables, EXP (has input UniProtKB:W5AB81; part of effector-mediated activation of plant hypersensitive response by symbiont) PMID:22241993

protein serine kinase activity (molecular function, GO:0106310)
- HOG1 (Mitogen-activated protein kinase HOG1): enables, ISS
- ATG1 (Serine/threonine-protein kinase atg1): enables, ISS

sterol 3-beta-glucosyltransferase activity (molecular function, GO:0016906)
- ATG26 (Sterol 3-beta-glucosyltransferase): enables, ISS

zinc ion binding (molecular function, GO:0008270)
- SNOG_12761: enables, ISS

GMP biosynthetic process (biological process, GO:0006177)
- GUA1: involved in, ISS

Mo-molybdopterin cofactor biosynthetic process (biological process, GO:0006777)
- cnxH: involved in, ISS
- cnxG: involved in, ISS

double-strand break repair via classical nonhomologous end joining (biological process, GO:0097680)
- LIG4: involved in, ISS

effector-mediated activation of plant hypersensitive response by symbiont (biological process, GO:0080185)
- Tox1: involved in, EXP PMID:22241993

iron-sulfur cluster assembly (biological process, GO:0016226)
- NAR1: involved in, ISS

peptide catabolic process (biological process, GO:0043171)
- SNOG_12761: involved in, ISS

protein histidyl modification to diphthamide (biological process, GO:0017183)
- CBR1: involved in, ISS

protein maturation (biological process, GO:0051604)
- YAE1 (Protein YAE1): involved in, ISS

tRNA thio-modification (biological process, GO:0034227)
- NCS2 (Cytoplasmic tRNA 2-thiolation protein 2): involved in, ISS

tRNA wobble base 5-methoxycarbonylmethyl-2-thiouridinylation (biological process, GO:0002926)
- CBR1: involved in, ISS

tRNA wobble uridine modification (biological process, GO:0002098)
- NCS2: involved in, ISS

Golgi membrane (cellular component, GO:0000139)
- ATG9 (Autophagy-related protein 9): located in, ISS

cytoplasm (cellular component, GO:0005737)
- SFH5 (Phosphatidylinositol transfer protein SFH5): located in, ISS
- ATG26: located in, ISS
- ATG4 (Probable cysteine protease ATG4): located in, ISS
- ATG1: located in, ISS
- SNOG_12761: located in, ISS
- ATG13 (Autophagy-related protein 13): located in, ISS
- DUS3: located in, ISS
- PNO1 (Pre-rRNA-processing protein PNO1): located in, ISS
- YAE1: located in, ISS

cytoplasmic vesicle membrane (cellular component, GO:0030659)
- ATG9: located in, ISS

cytosol (cellular component, GO:0005829)
- NCS2: located in, ISS

endoplasmic reticulum membrane (cellular component, GO:0005789)
- SFH5: located in, ISS
- ATG9: located in, ISS
- ALG3: located in, ISS

extracellular region (cellular component, GO:0005576)
- Tox1: located in, EXP PMID:27041151; located in, EXP PMID:22241993
- SNP2 (Aspartic protease SNP2): located in, ISS

mitochondrial inner membrane (cellular component, GO:0005743)
- COX16 (Cytochrome c oxidase assembly protein COX16, mitochondrial): located in, ISS

mitochondrial matrix (cellular component, GO:0005759)
- CAF17 (Iron-sulfur cluster assembly factor IBA57 homolog, mitochondrial): located in, ISS
- CPA1: located in, ISS

mitochondrial outer membrane (cellular component, GO:0005741)
- CBR1: located in, ISS

molybdopterin synthase complex (cellular component, GO:1990140)
- cnxH: part of, ISS
- cnxG: part of, ISS

nucleus (cellular component, GO:0005634)
- StuA (Cell pattern formation-associated protein StuA): located in, ISS
- ATG4: located in, ISS
- SNOG_12761: located in, ISS
- DUS3: located in, ISS
- YAE1: located in, ISS
- vf19 (C2H2-type transcription factor vf19): located in, ISS
- LIG4: located in, ISS

phagophore assembly site (cellular component, GO:0000407)
- ATG4: located in, ISS
- ATG13: located in, ISS

phagophore assembly site membrane (cellular component, GO:0034045)
- ATG26: located in, ISS
- ATG9: located in, ISS
- ATG1: located in, ISS

vacuolar membrane (cellular component, GO:0005774)
- ATG8 (Autophagy-related protein 8): located in, ISS
- SNOG_05559 (Vacuolar membrane protease): located in, ISS
